Organism: Canis lupus familiaris
Source: Gene Ontology annotations
Aspect: molecular function
Evidence codes: IBA biological aspect of ancestor; IEA electronic annotation; ISS sequence or structural similarity

Genes annotated directly (5):
- MSH2 (mutS homolog 2): contributes to, IEA
- GEN1: enables, IBA; IEA
- FANCM (FA complementation group M): enables, IBA; IEA
- MSH6 (mutS homolog 6): contributes to, IEA
- HMGB1 (high mobility group box 1): enables, ISS

Genes annotated directly: enables, IEA (6):
- ABL1 (ABL proto-oncogene 1, non-receptor tyrosine kinase)
- BLM (BLM RecQ like helicase)
- MEN1 (menin 1)
- RAD51D (RAD51 paralog D)
- WRN (WRN RecQ like helicase)
- YY1 (YY1 transcription factor)

Genes annotated directly: contributes to, IBA; IEA | enables, IEA (4):
RAD51B RAD51C XRCC2 XRCC3

GO term: four-way junction DNA binding
Binding to a DNA segment containing four-way junctions, also known as Holliday junctions, a structure where two DNA double strands are held together by reciprocal exchange of two of the four strands, one strand each from the two original helices.
Identifier: GO:0000400
Synonyms: Holliday junction binding
Parent terms: is a DNA secondary structure binding
